Organism: Sus scrofa
Source: Gene Ontology annotations
Aspect: biological process
Evidence codes: IBA biological aspect of ancestor; IEA electronic annotation; ISS sequence or structural similarity

Genes annotated directly (3):
- TLR4 (toll like receptor 4): involved in, IBA; IEA; ISS
- SCARB1 (scavenger receptor class B member 1): involved in, IEA
- TREM2 (triggering receptor expressed on myeloid cells 2): involved in, IEA

GO term: detection of lipopolysaccharide
The series of events in which a lipopolysaccharide stimulus is received by a cell and converted into a molecular signal. Lipopolysaccharide is a major component of the cell wall of gram-negative bacteria.
Identifier: GO:0032497
Synonyms: detection of LPS
Parent terms: is a detection of molecule of bacterial origin; is a response to lipopolysaccharide
